Phosphodiesterase 8 (PDE8)
Therapeutic Target Database, patented-recorded target

Gene: PDE8A
Synonyms: High affinity cAMP-specific and IBMX-insensitive 3',5'-cyclic phosphodiesterase 8A
Class: Phosphoric diester hydrolase
EC number: EC 3.1.4.53
Function: May be involved in maintaining basal levels of the cyclic nucleotide and/or in the cAMP regulation of germ cell development. Binding to RAF1 reduces RAF1 'Ser-259' inhibitory-phosphorylation and stimulates RAF1-dependent EGF-activated ERK-signaling. Protects against cell death induced by hydrogen peroxide and staurosporine. Hydrolyzes the second messenger cAMP, which is a key regulator of many important physiological processes.

Drugs by highest clinical status
Patented: US8846654, 294 (inhibitor); US8846654, 251 (inhibitor); US8846654, 11 (inhibitor); US9493447, 1001 (inhibitor); BC11-28 (inhibitor); AC1M1SP5 (inhibitor)
Investigative: PF-04957325 (inhibitor); PF-4957325-00 (inhibitor)
